microRNA: mmu-miR-30d-5p (part 1 of 2)
Species: Mus musculus
Database: DIANA-TarBase v9

Targets supported by HITS-CLIP (4568):
0610030E20Rik, 1110004F10Rik, 1110059E24Rik, 1110059G10Rik, 1700010I14Rik, 1700025G04Rik, 1700066M21Rik, 1700123O20Rik, 2300009A05Rik, 2310061I04Rik, 2510039O18Rik, 2900026A02Rik, 3110040N11Rik, 4833420G17Rik, 4921524J17Rik, 5031439G07Rik, 6030458C11Rik, 9130401M01Rik, 9530068E07Rik, A130010J15Rik, A1cf, Aacs, Aak1, Aasdhppt, Aatf,
AB124611, Abat, Abca1, Abca3, Abcb11, Abcb4, Abcb7, Abcc1, Abcc2, Abcc3, Abcc4, Abcc5, Abce1, Abcg1, Abhd13, Abhd17a, Abhd17b, Abhd17c, Abhd18, Abhd4, Abhd8, Abi1, Abi2, Abl1, Abl2,
Abra, Acaca, Acacb, Acad11, Acad9, Acadm, Acadsb, Acadvl, Acap1, Acap2, Acap3, Acat1, Acbd5, Acer2, Acer3, Ackr3, Acly, Aco2, Acot9, Acp2, Acp6, Acsl1, Acsl4, Acsm1, Acsm5,
Acta2, Actl6a, Actn1, Actn2, Actr10, Actr1a, Actr1b, Actr3, Actr6, Acvr1, Acvr2b, Adam10, Adam19, Adam1a, Adam22, Adam9, Adamts6, Adar, Adarb1, Adcy1, Adcy3, Adcy6, Adcy7, Add1, Add3,
Adgra2, Adgra3, Adgrf5, Adgrg1, Adgrl4, Adh5, Adhfe1, Adissp, Adk, Adnp, Ado, Adra2a, Adra2b, Adrb2, Adss2, Aebp2, Afdn, Aff3, Aff4, Afg3l1, Afg3l2, Afm, Aftph, Agap1, Agfg1,
Aggf1, Agk, Agl, Ago1, Ago2, Ago3, Agpat1, Agpat3, Agpat5, Agps, Ahctf1, Ahcyl1, Ahi1, Ahnak, Ahr, Ahsa1, Ahsa2, AI182371, AI467606, AI597479, Akap1, Akap10, Akap11, Akap13, Akap6,
Akap7, Akap9, Akirin1, Akirin2, Akr1d1, Akt3, Alcam, Aldh1a1, Aldh1a7, Aldh1l1, Aldh5a1, Aldh6a1, Aldh7a1, Aldoa, Aldob, Aldoc, Alg11, Alg12, Alg13, Alg14, Alg2, Alg8, Alkbh1, Alpk3, Ambra1,
Amer1, Amfr, Ammecr1, Amotl2, Ampd2, Ampd3, Amt, Anapc1, Anapc4, Anapc5, Anapc7, Ank, Ank2, Ank3, Ankfy1, Ankhd1, Ankib1, Ankle2, Ankra2, Ankrd11, Ankrd12, Ankrd13c, Ankrd17, Ankrd28, Ankrd34a,
Ankrd40, Ankrd44, Ankrd50, Ankrd52, Anks1, Anks4b, Anln, Anpep, Antxr2, Anxa1, Anxa4, Anxa5, Anxa6, Anxa7, Aox3, Ap1b1, Ap1g1, Ap1s3, Ap2a1, Ap2b1, Ap2s1, Ap3b1, Ap3s1, Ap4b1, Ap4e1,
Ap5m1, Apaf1, Apba1, Apbb2, Apbb3, Apc, Apex2, Api5, Aplp2, Apob, Apobec3, Apoc4, Apoo, App, Appbp2, Appl2, Aqp4, Aqr, Ar, Araf, Arap1, Arap2, Arcn1, Arel1, Arf2,
Arf3, Arf4, Arf6, Arfgef2, Arfgef3, Arglu1, Arhgap12, Arhgap19, Arhgap21, Arhgap26, Arhgap29, Arhgap32, Arhgap35, Arhgap42, Arhgap5, Arhgdia, Arhgef10, Arhgef2, Arhgef3, Arhgef6, Arid1a, Arid1b, Arid2, Arid3b, Arid4a,
Arid4b, Arid5a, Arid5b, Arih1, Ark2n, Arl13b, Arl14ep, Arl15, Arl2, Arl4c, Arl5a, Arl5b, Arl6ip1, Arl6ip5, Arl6ip6, Arl8a, Arl8b, Arln, Armc8, Armcx5, Armh3, Arnt, Arpc2, Arpc5, Arpc5l,
Arpin, Arpp19, Arrdc3, Arrdc4, Arvcf, As3mt, Asah1, Asah2, Asap1, Asb3, Asb4, Asb7, Asb8, Ascc3, Asf1a, Ash1l, Asns, Asph, Aspm, Aste1, Asxl1, Atad1, Atad2, Atad2b, Atad5,
Atf1, Atf2, Atf4, Atf6, Atf7ip, Atg101, Atg12, Atg13, Atg14, Atg16l1, Atg2b, Atg3, Atg4d, Atg5, Atl2, Atm, Atn1, Atosa, Atp10a, Atp10d, Atp11a, Atp11b, Atp11c, Atp13a3, Atp1a1,
Atp1b1, Atp1b3, Atp2a2, Atp2a3, Atp2b1, Atp5f1a, Atp5f1b, Atp5mc3, Atp5pb, Atp6ap1, Atp6v0a1, Atp6v0c, Atp6v0d1, Atp6v1b2, Atp6v1c1, Atp6v1e1, Atp6v1h, Atp7a, Atp8a1, Atp8b1, Atp8b2, Atp8b4, Atp9b, Atpaf2, Atr,
Atrn, Atrnl1, Atrx, Atxn1, Atxn10, Atxn1l, Atxn2, Atxn2l, Atxn3, Atxn7, Atxn7l1, Atxn7l3b, Aurka, Aurkb, Avl9, Axin2, Axl, Azin1, B230219D22Rik, B3galnt2, B3gat1, B3gnt2, B3gnt5, B4galnt4, B4galt1,
B4galt5, B4galt6, Bach1, Bach2, Bag3, Bag4, Bag6, Banp, Bap1, Basp1, Bax, Baz1a, Baz2a, Baz2b, Bbs5, Bbs7, Bbx, BC005537, BC005561, BC031181, Bcap31, Bcat1, Bcat2, Bccip, Bckdha,
Bcl10, Bcl11a, Bcl11b, Bcl2, Bcl2l1, Bcl2l11, Bcl2l13, Bcl6, Bcl9, Bcl9l, Bclaf1, Bcor, Bcorl1, Bdp1, Becn1, Bend3, Bend5, Bgn, Bhlhe40, Bhlhe41, Bicral, Birc2, Birc3, Birc6, Blm,
Blmh, Bloc1s1, Bltp1, Bltp3b, Bmal1, Bmi1, Bmp2k, Bmpr1a, Bmpr2, Bms1, Bmyc, Bnip2, Bnip3, Bnip3l, Bod1l, Bola3, Bpnt1, Bpnt2, Bptf, Braf, Brap, Brca1, Brd1, Brd10, Brd2,
Brd3, Brd4, Brd7, Brd8, Brdt, Bri3bp, Brinp2, Brix1, Brms1l, Brpf3, Brwd1, Brwd3, Bsn, Btaf1, Btbd10, Btbd7, Btbd8, Btbd9, Btg2, Btla, Btrc, Bub1, Bub3, Bud23, Bysl,
Bzw2, C1d, C1galt1, C1qa, C1ql3, C1qtnf12, C1ra, C2cd3, C2cd5, C3ar1, C5ar1, C6, C87436, C8a, C9orf72, Ca10, Cab39, Cabin1, Cacfd1, Cacna1c, Cacna2d1, Cacul1, Cad, Cadm1, Calcoco1,
Calcrl, Calm1, Calr3, Calu, Camk1d, Camk2a, Camk2d, Camk2n1, Camk4, Camkk2, Caml, Camsap1, Camsap2, Camta1, Camta2, Cand1, Cant1, Canx, Cap1, Cap2, Capn1, Capn7, Caprin1, Caprin2, Capsl,
Capza2, Capzb, Card10, Carf, Carm1, Cars1, Casd1, Cask, Casp3, Casp6, Casp8, Casp8ap2, Casq2, Cast, Castor1, Cat, Cav1, Cav2, Cbfa2t3, Cbfb, Cblb, Cbll1, Cbln4, Cbr4, Cbx2,
Cbx5, Cbx6, Cbx8, Ccar1, Ccdc117, Ccdc127, Ccdc141, Ccdc186, Ccdc25, Ccdc34, Ccdc47, Ccdc59, Ccdc6, Ccdc66, Ccdc71l, Ccdc82, Ccdc88a, Ccdc90b, Ccdc97, Ccl3, Ccm2, Ccnb2, Ccnd1, Ccnd2, Ccne1,
Ccne2, Ccnf, Ccng1, Ccng2, Ccnjl, Ccnk, Ccnl1, Ccnt1, Ccnt2, Ccny, Ccp110, Ccpg1, Ccr2, Ccr5, Cct3, Cct5, Cct7, Cct8, Ccz1, Cd164, Cd200, Cd226, Cd28, Cd2ap, Cd34,
Cd36, Cd3d, Cd3g, Cd44, Cd47, Cd5, Cd53, Cd69, Cd81, Cd83, Cd93, Cd99l2, Cdadc1, Cdc123, Cdc14a, Cdc14b, Cdc16, Cdc25c, Cdc27, Cdc37l1, Cdc40, Cdc42, Cdc42bpb, Cdc45, Cdc50a,
Cdc7, Cdc73, Cdca2, Cdca3, Cdca7, Cdca8, Cdh2, Cdip1, Cdk1, Cdk12, Cdk13, Cdk14, Cdk17, Cdk19, Cdk4, Cdk5rap3, Cdk6, Cdkn1a, Cdkn1b, Cdkn2aip, Cdkn2c, Cdkn2d, Cds2, Cdt1, Cdyl,
Cdyl2, Cebpzos, Celf1, Celf2, Celf3, Celf4, Cemip2, Cenpa, Cenpb, Cenpc1, Cenpe, Cenpf, Cenpi, Cenpw, Cep135, Cep15, Cep170, Cep170b, Cep20, Cep250, Cep350, Cep41, Cep55, Cep83, Cep85,
Cep85l, Cept1, Cerk, Cers5, Cers6, Cert1, Ces1f, Ces2g, Ces3b, Cfh, Cfhr2, Cfhr4, Cfi, Cfl2, Cflar, Cggbp1, Chchd10, Chd1, Chd2, Chd4, Chd6, Chd7, Chd8, Chd9, Chdh,
Cherp, Chfr, Chic1, Chid1, Chl1, Chm, Chmp1a, Chmp4b, Chn1, Chst12, Chst14, Chst15, Chst2, Chsy1, Ciao2a, Ciao2b, Cib1, Cic, Cip2a, Cipc, Cirbp, Cisd1, Cisd2, Cish, Cit,
Cited2, Cited4, Ckap5, Cks1b, Clasp1, Clasp2, Clcc1, Clcf1, Clcn3, Clcn5, Clcn6, Cldnd1, Clec12a, Clic4, Clic5, Clint1, Clip1, Clip3, Cln5, Cln6, Clns1a, Clock, Clp1, Clpb, Clptm1,
Clptm1l, Clspn, Clta, Cltb, Cltc, Clybl, Cmas, Cmip, Cmtm3, Cmtm4, Cmtm6, Cmtr1, Cmya5, Cnbp, Cnep1r1, Cnn3, Cnnm3, Cnnm4, Cnot1, Cnot10, Cnot11, Cnot2, Cnot4, Cnot6, Cnot6l,
Cnot7, Cnot9, Cnst, Cntn1, Coa4, Coa7, Cobll1, Cog2, Cog3, Cog4, Cog5, Cog7, Cog8, Col12a1, Col14a1, Col15a1, Col4a1, Col9a3, Colec10, Colec12, Colgalt1, Commd1, Commd10, Copa, Copb1,
Copb2, Cope, Copg2, Cops2, Cops3, Cops6, Coq10b, Coq3, Coq5, Coq6, Corin, Coro1a, Coro7, Cotl1, Cox10, Cox11, Cox15, Cox16, Cox6b1, Coxfa4l3, Cp, Cpd, Cpeb2, Cpeb4, Cpne1,
Cpne3, Cpox, Cpq, Cps1, Cpsf3, Cpsf6, Cpsf7, Cpt1a, Creb1, Creb5, Crebbp, Crebl2, Crebrf, Crem, Crim1, Crip2, Crk, Crkl, Crnkl1, Crot, Crybg1, Cs, Csad, Csde1, Cse1l,
Csf1r, Csf2rb, Csk, Csmd1, Csnk1a1, Csnk1e, Csnk1g1, Csnk1g2, Csnk1g3, Csnk2a1, Csrnp1, Csrp1, Cst3, Cstb, Cstf2, Cstf3, Ctcf, Ctdsp2, Ctdspl2, Cth, Cthrc1, Ctnna1, Ctnnal1, Ctnnb1, Ctnnd1,
Ctps1, Ctr9, Ctsa, Ctsb, Ctsc, Ctsd, Cul1, Cul2, Cul3, Cul4a, Cul4b, Cul5, Cul7, Cux1, Cwf19l2, Cxadr, Cxcl12, Cxcl2, Cxcr4, Cyb5b, Cyb5r3, Cyb5r4, Cybb, Cybc1, Cyfip1,
Cyfip2, Cyld, Cyp26a1, Cyp2c23, Cyp2c29, Cyp2c50, Cyp2c70, Cyp2f2, Cyp2j5, Cyp3a13, Cyp4b1, Cyp51, Cyp7b1, Cyria, Cyrib, Cystm1, D030056L22Rik, D16Ertd472e, D5Ertd579e, Daam1, Dab1, Dab2, Dact1, Dad1, Dag1,
Dap, Daxx, Dbt, Dcaf10, Dcaf12, Dcaf17, Dcaf7, Dcaf8, Dcbld1, Dcbld2, Dchs1, Dck, Dclre1c, Dcp1a, Dcp1b, Dcp2, Dcph1, Dctn4, Dctn6, Dcun1d1, Dcun1d3, Dcun1d5, Dcxr, Ddah1, Ddb1,
Ddc, Ddhd1, Ddhd2, Ddi2, Ddit3, Ddit4, Ddost, Ddx17, Ddx19b, Ddx21, Ddx24, Ddx3x, Ddx3y, Ddx42, Ddx46, Ddx5, Ddx51, Ddx6, Decr1, Decr2, Degs1, Dek, Dennd11, Dennd1b, Dennd2c,
Dennd2d, Dennd4a, Dennd4c, Dennd5b, Dennd6a, Des, Desi1, Desi2, Det1, Dexi, Dgcr2, Dgkh, Dgkq, Dgkz, Dglucy, Dhcr7, Dhrs1, Dhx15, Dhx30, Dhx33, Dhx35, Dhx36, Dhx40, Dhx8, Dhx9,
Diablo, Diaph1, Diaph3, Dicer1, Dido1, Dio2, Dip2b, Dip2c, Dipk1a, Dipk2a, Dixdc1, Dkc1, Dlc1, Dlg2, Dlg4, Dlg5, Dlgap4, Dmd, Dmgdh, Dmtf1, Dmwd, Dmxl1, Dmxl2, Dnaja1, Dnaja2,
Dnajb12, Dnajb14, Dnajc11, Dnajc13, Dnajc14, Dnajc21, Dnajc25, Dnajc27, Dnajc3, Dnajc5, Dnajc6, Dnajc8, Dnm1l, Dnm2, Dnmbp, Dnmt1, Dnmt3a, Dock1, Dock10, Dock11, Dock2, Dock3, Dock4, Dock5, Dock8,
Dock9, Dolk, Dolpp1, Dop1b, Dot1l, Dpf2, Dph5, Dpm1, Dpy19l1, Dpy19l4, Dpyd, Dpys, Dpysl2, Dr1, Dram1, Dram2, Drd1, Drg2, Drosha, Dsc2, Dse, Dsel, Dsp, Dst, Dstn,
Dstyk, Dtwd2, Dtx2, Dtx3l, Dus4l, Dusp1, Dusp11, Dusp19, Dusp3, Dusp7, Dut, Dvl3, Dym, Dync1h1, Dync1i2, Dync1li1, Dync1li2, Dynll2, Dyrk1a, Dyrk2, Dzip3, E2f3, E2f4, E2f5, E2f7,
E2f8, Eapp, Ebag9, Ecd, Ece1, Echdc1, Echdc3, Ecpas, Ect2, Edc3, Edem1, Edem2, Edem3, Ednra, Ednrb, Eea1, Eed, Eef1e1, Eefsec, Eeig2, Efcab14, Efhd2, Efl1, Efna5, Efr3a,
Eftud2, Egfr, Egln1, Egln3, Egr1, Egr2, Egr3, Ehbp1l1, Ehd2, Ehd3, Ehd4, Ehhadh, Ei24, Eid1, Eif2a, Eif2ak3, Eif2b1, Eif2b2, Eif2b5, Eif2s1, Eif2s3y, Eif3a, Eif3c, Eif3d, Eif3e,
Eif3f, Eif3l, Eif4a1, Eif4a2, Eif4e, Eif4e3, Eif4ebp1, Eif4enif1, Eif4g1, Eif4g2, Eif4h, Eif5, Eif5a2, Eif5b, Elavl1, Elavl3, Elf1, Elf4, Elfn2, Elk3, Elk4, Ell, Ell2, Elmo1, Elmod2,
Eloa, Eloc, Elof1, Elovl1, Elovl3, Elovl5, Elovl6, Elovl7, Elp1, Elp2, Elp3, Emb, Emc4, Emc7, Emd, Emg1, Eml4, Eml5, Emp1, Emsy, Enah, Enc1, Endod1, Eng, Eno3,
Enox2, Enpp2, Enpp4, Enpp7, Ensa, Entpd5, Entpd6, Entr1, Entrep1, Eny2, Ep300, Ep400, Epas1, Epb41, Epb41l1, Epb41l4b, Epc1, Epc2, Epha2, Epha4, Ephx1, Epm2aip1, Epn1, Eppin, Eprs1,
Eps15, Erap1, Erbb3, Erbin, Erc1, Erc2, Ercc6l, Ercc6l2, Ergic1, Ergic2, Ergic3, Eri1, Eri2, Erich1, Erlin1, Ern1, Erp44, Errfi1, Esf1, Espn, Esr1, Esyt2, Etaa1, Etf1, Etfb,
Etfdh, Ethe1, Etnk1, Ets1, Ets2, Etv1, Etv3, Etv6, Evl, Exo1, Exo5, Exoc2, Exoc3, Exoc4, Exoc5, Exoc6, Exoc6b, Exosc3, Extl2, Ezh1, Ezh2, F12, F2, F5, Faah,
Fads6, Faf1, Faf2, Fahd1, Fam107b, Fam117a, Fam117b, Fam120a, Fam124a, Fam133b, Fam162a, Fam168a, Fam168b, Fam199x, Fam20b, Fam221a, Fam234a, Fam234b, Fam3c, Fam43a, Fam53b, Fam53c, Fam76b, Fam91a1, Fam98a,
Fancf, Fancm, Far1, Farsb, Fas, Fasn, Fastkd1, Fastkd3, Fat1, Fat2, Fbln2, Fbp1, Fbxl14, Fbxl20, Fbxl3, Fbxl5, Fbxo11, Fbxo21, Fbxo22, Fbxo28, Fbxo3, Fbxo30, Fbxo32, Fbxo33, Fbxo38,
Fbxo40, Fbxo42, Fbxo45, Fbxo5, Fbxo7, Fbxo8, Fbxw10, Fbxw11, Fbxw2, Fbxw7, Fcgr4, Fcho2, Fchsd2, Fem1b, Fem1c, Fermt2, Fgb, Fgd4, Fgd6, Fgf1, Fgf2, Fgfr3, Fgl1, Fgl2, Fhip2a,
Fhod3, Fignl1, Filip1l, Fip1l1, Firrm, Fkbp15, Fkbp1a, Fkbp2, Fkbp3, Fli1, Flnc, Flot2, Flrt2, Flt1, Flvcr1, Fmnl1, Fmnl2, Fmnl3, Fmo2, Fmr1, Fn1, Fndc3a, Fndc3b, Fndc7, Fnip1,
Fnip2, Fnta, Focad, Fos, Fosl2, Foxa1, Foxj3, Foxk1, Foxk2, Foxn2, Foxn3, Foxo1, Foxo3, Foxp1, Foxp4, Fpgt, Frem1, Frg1, Frmd5, Frmd6, Frs2, Fry, Fryl, Ftsj3, Fubp1,
Fubp3, Fundc1, Furin, Fus, Fxr1, Fyb1, Fyco1, Fyn, Fyttd1, Fzd3, Fzd4, Fzd7, G2e3, G3bp1, G3bp2, Gab2, Gabarap, Gabpb1, Gabra2, Gabrb3, Gak, Galnt1, Galnt17, Galnt2, Galnt4,
Galnt6, Galnt7, Gan, Gapvd1, Garre1, Gars1, Gas2l3, Gas7, Gask1a, Gata3, Gatad2a, Gatad2b, Gatd1, Gbe1, Gbf1, Gbp5, Gbp7, Gcc2, Gcdh, Gcfc2, Gcgr, Gclc, Gclm, Gcnt1, Gcnt4,
Gdap2, Gde1, Gdi2, Gem, Gemin5, Get4, Gfm1, Gfod1, Gfpt1, Gga2, Ggnbp2, Ggta1, Ghitm, Ghr, Gigyf1, Gigyf2, Gimap4, Gimap8, Gimap9, Gin1, Gja1, Gjb1, Gjb2, Gk, Gla,
Glcci1, Glce, Gldc, Glg1, Glipr2, Glrx, Gls, Glt1d1, Glt8d1, Glyat, Glyr1, Gm20604, Gm28635, Gm37240, Gm45062, Gm45717, Gm49368, Gm49510, Gm57857, Gmeb2, Gmfb, Gmppa, Gna12, Gna13, Gnai2,
Gnai3, Gnao1, Gnaq, Gnb4, Gng12, Gnl2, Gnpat, Gnpda1, Gnpda2, Gnpnat1, Golga1, Golga2, Golga4, Golph3, Golt1b, Gopc, Gorasp1, Gorasp2, Gosr1, Got2, Gpalpp1, Gpat3, Gpat4, Gpatch1, Gpatch2,
Gpatch2l, Gpatch8, Gpbp1, Gpcpd1, Gpd1, Gpd1l, Gphn, Gpi1, Gpkow, Gpld1, Gpm6a, Gpm6b, Gpnmb, Gpr107, Gpr132, Gpr137, Gpr157, Gpr158, Gpr171, Gpr183, Gpr27, Gpr34, Gpr68, Gprc5c, Gprin3,
Gpt2, Gramd1b, Gramd2b, Gramd4, Grb10, Grb14, Greb1l, Gria2, Gria3, Grina, Grk5, Grk6, Grm1, Grm5, Grn, Grpel2, Grsf1, Gse1, Gsk3b, Gskip, Gstk1, Gstm1, Gstm3, Gstm4, Gstt2,
Gtf2a1, Gtf2a2, Gtf2e2, Gtf2f2, Gtf2h1, Gtf2h2, Gtf2h4, Gtf2i, Gtf3c1, Gtse1, Gucd1, Gucy1a1, Gvin1, Gys1, Gys2, Gzf1, Gzmb, H13, H1f0, H1f2, H2-Aa, H2-T23, H2-T24, H2bc18, H3c1,
H3c14, H3f3b, H4c6, H4c9, H6pd, Habp2, Habp4, Hacd1, Hacd3, Hace1, Hadh, Hadha, Hal, Hao1, Hapstr1, Hat1, Haus4, Haus6, Hbegf, Hbp1, Hc, Hcfc1, Hcfc2, Hddc2, Hdgf,
Hdgfl3, Hdhd5, Hdlbp, Heatr1, Heatr5a, Heatr5b, Heatr6, Hectd1, Hectd2, Hectd4, Hecw1, Hecw2, Heg1, Helb, Hells, Helz, Helz2, Herc1, Herc2, Herc3, Herc4, Herc6, Herpud1, Hgd, Hhex,
Hic2, Hif1a, Hilpda, Hint1, Hint3, Hip1, Hipk1, Hipk2, Hipk3, Hivep1, Hivep2, Hivep3, Hjv, Hk2, Hltf, Hmbox1, Hmbs, Hmga2, Hmgcr, Hmgcs1, Hmox2, Hnf4a, Hnrnpa0, Hnrnpa2b1, Hnrnpab,
Hnrnpdl, Hnrnph1, Hnrnpk, Hnrnpl, Hnrnpll, Hnrnpm, Hnrnpu, Hnrnpul2, Homer1, Hook1, Hopx, Hp1bp3, Hprt1, Hps5, Hs3st5, Hs6st1, Hsd17b4, Hsd3b5, Hsdl2, Hsf1, Hsp90aa1, Hsp90ab1, Hsp90b1, Hspa12b, Hspa14,
Hspa4, Hspa4l, Hspa5, Hspb1, Hspb2, Hspb7, Hspb8, Hspg2, Hsph1, Htr2c, Htra2, Htt, Huwe1, Hyal1, Hyal2, Hycc1, Hycc2, Iah1, Iars1, Iars2, Ibtk, Icos, Id2, Ide, Idh1,
Idh3a, Idh3b, Idh3g, Ids, Ier2, Ier3, Ier5, Iffo2, Ifi47, Ifit1, Ifitm2, Ifnar1, Ifnar2, Ifngr1, Ifngr2, Ifrd1, Ifrd2, Ift140, Ift172, Ift25, Ift52, Ift70a1, Igdcc4, Igf1, Igf1r,
Igf2r, Igfals, Igfbp4, Igsf3, Igsf9b, Iigp1, Iigp1c, Ik, Ikbip, Ikbke, Ikzf1, Ikzf3, Ikzf5, Il10ra, Il12rb2, Il13ra1, Il16, Il18r1, Il1a, Il1rap, Il2, Il21r, Il2ra, Il2rg, Il4ra,
Il6ra, Il6st, Ilf3, Immt, Impa1, Impact, Inafm2, Incenp, Ing3, Ing4, Inhba, Inhbb, Inhca, Ino80, Ino80d, Inpp4a, Inpp4b, Inpp5d, Inpp5f, Inpp5k, Insig2, Insr, Ints14, Ints2, Ints3,
Ints6, Ints6l, Ints7, Ints8, Invs, Ipcef1, Ipmk, Ipo11, Ipo13, Ipo5, Ipo7, Ipo9, Iqcb1, Iqgap2, Iqgap3, Iqschfp, Iqsec2, Irag2, Irf1, Irf2bp2, Irf4, Irf7, Irgm2, Irs1, Irs2,
Isca2, Isg20l2, Ist1, Itch, Itfg1, Itga4, Itga5, Itga7, Itga8, Itgam, Itgav, Itgb1, Itgb2, Itgb3, Itgb8, Itih1, Itih2, Itih3, Itih5, Itk, Itm2a, Itm2b, Itpk1, Itpkb, Itpr3,
Itprid2, Itsn1, Itsn2, Ivns1abp, Iws1, Jade3, Jagn1, Jak1, Jak2, Jakmip2, Jam2, Jarid2, Jazf1, Jdp2, Jmjd1c, Jmjd8, Jmy, Josd1, Jph4, Jun, Jund, Kalrn, Kank1, Kansl1, Kansl3,
Kantr, Kars1, Kat6a, Kat6b, Kat7, Kat8, Katnbl1, Kbtbd2, Kbtbd7, Kbtbd8, Kcmf1, Kcnb1, Kcnc2, Kcnh5, Kcnip4, Kcnk13, Kctd12, Kctd20, Kctd5, Kctd7, Kctd9, Kdelr1, Kdelr2, Kdm1a, Kdm2a,
Kdm3a, Kdm4a, Kdm4c, Kdm5a, Kdm5b, Kdm5c, Kdm5d, Kdm6a, Kdm6b, Kdm7a, Kdsr, Khdc4, Khdrbs1, Khnyn, Kidins220, Kif11, Kif15, Kif16b, Kif1a, Kif20a, Kif20b, Kif21a, Kif21b, Kif23, Kif2a,
Kif3a, Kif5b, Kifbp, Klf10, Klf13, Klf2, Klf6, Klf9, Klhdc1, Klhdc10, Klhdc2, Klhl12, Klhl15, Klhl2, Klhl20, Klhl23, Klhl24, Klhl25, Klhl28, Klhl30, Klhl42, Klhl5, Klhl6, Klhl7, Klhl9,
Klkb1, Klrc1, Klrd1, Kmt2a, Kmt2c, Kmt2d, Kmt2e, Kmt5b, Knl1, Knstrn, Kpna1, Kpna3, Kpna4, Kpna6, Kpnb1, Kras, Kremen1, Krit1, Krt1, Ksr1, Kti12, Ktn1, Kxd1, Kyat3, Lacc1,
Lactb2, Lamc1, Lamp2, Lancl3, Laptm4a, Laptm5, Large1, Larp1b, Larp4, Larp4b, Larp7, Lars2, Lbh, Lck, Lclat1, Lcor, Lcorl, Lcp1, Lcp2, Ldb3, Ldha, Ldhb, Ldlrap1, Lef1, Lemd3,
Lepr, Leprotl1, Letmd1, Lgals8, Lgi1, Lhx1, Lif, Lifr, Lig3, Limch1, Limd1, Limk2, Lims1, Lin37, Lin54, Lin7c, Lin9, Lipa, Lipg, Llph, Lmbr1l, Lmbrd1, Lmbrd2, Lmln, Lmnb1,
Lmo4, Lmo7, Lmod2, Lnpep, Lnpk, Lnx2, Lonp2, Lonrf1, Lpar6, Lpcat3, Lpgat1, Lpin1, Lpin2, Lpl, Lpp, Lrba, Lrch3, Lrg1, Lrif1, Lrig1, Lrig2, Lrp1, Lrp10, Lrp12, Lrp6,
Lrp8, Lrpap1, Lrrc3, Lrrc40, Lrrc4c, Lrrc57, Lrrc58, Lrrc8d, Lrrcc1, Lrrk2, Lrrn3, Lrwd1, Lsm14a, Lsm14b, Lsm8, Lsp1, Lsr, Lss, Ltap1, Ltn1, Luc7l, Luc7l2, Luc7l3, Luzp1, Ly6a,
Ly75, Ly9, Lysmd3, Lyst, Lztr1, M6pr, Macf1, Macir, Maco1, Macroh2a1, Mad2l1, Madd, Maea, Maf, Maff, Mafg, Magee1, Magi3, Magt1, Mal2, Malt1, Maml1, Maml2, Man1a, Man1a2,
Man2a1, Man2b1, Man2b2, Manea, Manf, Maoa, Map2k1, Map2k4, Map2k6, Map3k1, Map3k12, Map3k2, Map3k3, Map3k7, Map3k8, Map4, Map4k2, Mapk1, Mapk14, Mapk1ip1l, Mapk6, Mapk8, Mapkapk2, Mapkbp1, Mapre1,
Mapre2, Marchf6, Marchf7, Marcks, Marf1, Mark2, Mark3, Mark4, Mars2, Mast2, Mast4, Mat1a, Mat2a, Mat2b, Matk, Matr3, Mbd1, Mbd2, Mbd5, Mbd6, Mblac2, Mbnl1, Mbnl2, Mboat1, Mbp,
Mbtd1, Mbtps2, Mccc2, Mcf2l, Mcl1, Mcm2, Mcm3, Mcm3ap, Mcm4, Mcm6, Mcm7, Mcrip1, Mctp1, Mcu, Mcur1, Mdc1, Mdfic, Mdh1, Mdh2, Mdm2, Mdm4, Mdn1, Me2, Mecp2, Mecr,
Med12, Med12l, Med13, Med13l, Med14, Med15, Med17, Med18, Med20, Med21, Med23, Med28, Med31, Med6, Med7, Med8, Mef2a, Mef2c, Mef2d, Meis1, Memo1, Metap1, Metap2, Mettl3, Mettl4,
Mex3c, Mfap3, Mfap3l, Mfn1, Mfn2, Mfsd11, Mfsd2a, Mfsd6, Mfsd8, Mga, Mgat4a, Mia2, Mia3, Mib1, Mical1, Mical3, Micos13, Mid1ip1, Mideas, Midn, Mier1, Mier2, Mier3, Miga1, Miga2,
Mims1, Mims2, Mindy2, Mindy3, Mink1, Minpp1, Mios, Mipep, Mis18bp1, Mitd1, Mki67, Mkln1, Mknk2, Mkrn3, Mlec, Mlf2, Mllt10, Mllt3, Mllt6, Mlxip, Mmachc, Mmd, Mmgt2, Mmp11, Mmp14,
Mmp15, Mmp19, Mms19, Mmut, Mnat1, Mnt, Mob1a, Mob1b, Mob3a, Mob3c, Mob4, Mocs1, Mocs3, Mon2, Morc3, Morf4l2, Mosmo, Mospd2, Mov10, Mpdu1, Mpdz, Mphosph8, Mphosph9, Mpi, Mpp1,
Mpp7, Mpzl3, Mrc1, Mrc2, Mrpl1, Mrpl15, Mrpl18, Mrpl20, Mrpl22, Mrpl27, Mrpl3, Mrpl32, Mrpl37, Mrpl38, Mrpl39, Mrpl43, Mrps12, Mrps2, Mrps25, Mrps30, Mrps31, Mrps9, Mrtfb, Ms4a14, Ms4a4b,
Ms4a6b, Msantd2, Msantd4, Msantd7, Msh2, Msh6, Msi2, Msl3, Msmo1, Msn, Msr1, mt-Co1, mt-Nd1, mt-Nd5, Mt1, Mta1, Mta3, Mtarc1, Mtbp, Mtch2, Mtdh, Mtf1, Mtf2, Mtfr1, Mthfd1l,
Mtif2, Mtm1, Mtmr10, Mtmr12, Mtmr14, Mtmr3, Mtmr6, Mtmr7, Mtmr9, Mtpn, Mtr, Mtrex, Mtus1, Mtx1, Mtx2, Mug1, Mul1, Mxd4, Mxi1, Myb, Mybl1, Mybl2, Mybpc3, Myc, Mycbp2,
Myd88, Myef2, Myh10, Myh8, Myh9, Myl12a, Myl7, Myl9, Mylip, Mylk, Mynn, Myo10, Myo18b, Myo1b, Myo1c, Myo1g, Myo5a, Myo5b, Myo6, Myo7a, Myo9a, Myom2, Myoz2, Myrf, N4bp1
